Lymphoma, Extranodal NK-T-Cell
Homo sapiens, Enrichr library DisGeNET

Set type: genes associated with a disease
Resource: https://www.disgenet.org

Genes (13):
CD33 CFLAR CCR4 IL17A TINAGL1 ASPG TNFRSF8 JAK3 ARG1 CD14 ITGAM FUT4 PDLIM7
